Organism: Rattus norvegicus
Source: Alliance of Genome Resources disease annotations
Evidence codes: IEA electronic annotation

Associated genes (1):
- Sp110 (SP110 nuclear body protein): implicated via orthology, IEA based on SP110 (Hsa)

Disease: hepatic venoocclusive disease with immunodeficiency
A syndrome characterized by severe hypogammaglobulinemia, combined T and B cell immunodeficiency, absent lymph node germinal centers, absent tissue plasma cells, hepatic vascular occlusion, and fibrosis that has material basis in homozygous or compound heterozygous mutation in the SP110 gene on chromosome 2q37.1.
Identifier: DOID:0112254
Synonyms: Familial Veno-Occlusive Disease with Immunodeficiency; hepatic veno-occlusive disease-immunodeficiency syndrome; Hepatic Veno-Occlusive Disease with Immunodeficiency; Veno-Occlusive Disease and Immunodeficiency Syndrome; VODI
Parent terms: is a autosomal recessive disease; is a hepatic veno-occlusive disease; is a primary immunodeficiency disease
